PP2A B subunit isoform R5-alpha (PPP2R5A)
Therapeutic Target Database, literature-reported target

Gene: PPP2R5A
Synonyms: Serine/threonine-protein phosphatase 2A 56 kDa regulatory subunit alpha isoform; Protein phosphatase-2A; PR61alpha; PP2A, B subunit, R5 alpha isoform; PP2A, B subunit, PR61 alpha isoform; PP2A, B subunit, B56 alpha isoform; PP2A, B subunit, B' alpha isoform; PP2A B subunit isoform PR61-alpha; PP2A B subunit isoform B56-alpha; PP2A B subunit isoform B'-alpha
Function: The B regulatory subunit might modulate substrate selectivity and catalytic activity, and also might direct the localization of the catalytic enzyme to a particular subcellular compartment.

Drugs by highest clinical status
Investigative: NORCANTHARIDIN (inhibitor)
